Organism: Homo sapiens
Source: ChEA3 tissue library, prostate
Content: genes co-expressed with the factor in samples of this tissue

Co-expressed genes (300):
SOWAHB, CRB3, ZNF165, OVOL1, CASP3, MRPL44, STBD1, TALDO1, RHOV, BNIP1, CNNM4, RNF113A, KCNK1, ASS1, TJP3, HCCS, BLOC1S4, CXCL16, TNK1, CNOT11, RAB25, SRPRB, CDKN2AIP, TTC9, VPS25,
NEURL3, ZKSCAN4, TSG101, RRAGA, NDUFAF1, FAM47E-STBD1, SLC35A2, CDYL, ATP5MC3, SP6, PEX12, HMCES, NCBP2AS2, ABHD4, ABHD17B, PEX16, MID2, DUSP2, UQCC4, OVOL2, RP2, JPH1, ZSCAN12P1, SWI5, DHX32,
TMEM208, UPK2, GOLT1A, RPL26L1, IGFBP3, GATA6, TMEM186, PELO, CLDN4, ZFAND2A, ABHD5, TST, MRFAP1, ZNF879, PMEL, NECTIN4, FRAT2, TMEM187, ATP1B3, FAF2, OSTF1, ZNF184, TMEM185B, RABIF, SCO2,
EMC6, PRAMEF12, NOA1, RP11-314N13.10, PGM2, RPP25L, LNX2, GOLGA7, RPL39P5, DNAJA1, PCCB, PDCD2L, ZDHHC13, EEFSEC, COX6B1, TIMM23, CXCL17, CDS1, STX3, OSBPL11, RAB9A, ENOPH1, UTP3, NKIRAS2, SLC50A1,
KRTCAP3, MAIP1, COQ10B, HYAL3, CALCA, DTNBP1, SQSTM1, CDK7, EPHX3, PARL, SDCBP2, SDF2, RARS1, SIAH2, MPZL3, GTF2A2, GCH1, MTMR8, KRT8P12, FAM220A, CHCHD2, FAM241B, VGLL1, FA2H, SURF1,
TPRA1, ARF4, ASB7, NHERF1, POLR2H, ATPSCKMT, COX5A, CEACAM5, C11orf98, PPP2CA, TICAM1, CCDC87, PUS3, UBAP1, RNF103-CHMP3, KCTD5, ETV2, ZNF622, ZSCAN16, HARS2, PDX1, GDF9, MYZAP, PINX1, IRAK2,
TOB2P1, F8A3, NCCRP1, ZBTB9, TTC1, AIMP2, FARS2, EMC7, RAB10, SETD9, RP1-4G17.5, ZNF408, DUOX2, H4C9, YAE1, COX7C, STN1, RILP, TRMT10A, SEPHS2, DUSP10, TBP, CEACAM6, IRF5, HMOX1,
CMAS, ZNF416, EPHX1, NR1D1, GRPEL1, NKX3-2, IPPK, ZNHIT2, TRIM16, ZBTB5, CDKN1A, RAET1L, PET117, CNFN, MARS2, RAP2B, CSTB, CLDN23, ZNF296, RPN1, SERTAD3, ZNF823, AC006116.27, AL049829.1, C19orf73,
AP1M2, KDM1B, SFT2D1, FAM174A, MMADHC, FKBPL, NUDT18, EEF1A1P6, SPINT1, PIK3R4, APOBEC3B, SLC35A4, OXSM, ATG4A, TIMMDC1, RAB5IF, R3HCC1, N4BP3, RMC1, SF3B6, BORCS6, EEF1A1P19, NUDT16L1, SMIM20, TBC1D25,
CYSRT1, DBR1, EEIG1, TM2D2, GNPDA1, SYS1, NDUFA8, GLA, CLDN7, PAM16, CFAP184, SMG8, F12, NSDHL, MAGEA12, LMAN2, GTF2H2C_2, DHRS9, PPA1, PRDX1, ARPIN-AP3S2, TEFM, CCL8, KLHL2, AFG2B,
SGPP2, MAP1LC3B2, VMO1, TIMM17A, CAAP1, TNFRSF10D, RP11-163O19.8, NDUFAF4, DPY30, CTD-2576F9.1, SCGB3A1, CYB561D2, CTNNA1, YARS2, LAGE3, TMEM126A, RPS9, BSPRY, SELENOK, CSAG1, OR7E22P, TMEM238L, OSER1, SLC29A3, ALAS1,
ATP5MK, REEP4, WDR53, RP11-178C3.1, RFESD, AC125232.1, COQ2, HMGB3P22, STYXL1, MAP2K3, PEX39, ZNF354A, MRM2, HIGD2A, MRPL45, RP11-497H16.8, PLAA, CYSTM1, NSMCE3, SLC61A1, ATP6V1F, MAD2L1BP, GTF2E2, SMIM29, MSRB1

Transcription factor: MSX2 (msh homeobox 2)
